Organism: Homo sapiens
Source: Harmonizome dataset DISEASES Text-mining Gene-Disease Association Evidence Scores
Set type: disease
Association: gene-disease associations from automated text-mining of biomedical literature
Measurement: association by text-mining

Genes (58):
EWSR1, KRT14, GFAP, PLAG1, MFSD1, ZNF444, CALD1, PBX1, KITLG, NFATC2, CD34, POU5F1B, KCNIP4, MIB1, SMARCB1, POU5F1, CLDN10, KRT7, RND3, TP53, KRT5, S100P, FUS, ERBB2, ENO2,
KRT8, KRT20, CENPF, SYP, YES1, DUX4L8, NR4A3, MIRLET7C, DUX4L6, HMGA2, HBA1, MYOG, HBA2, PCNA, SS18, CLEC2A, E2F1, SULT2B1, CREB1, MIR145, ETV3, CD68, NCAM1, ACTA1, LTF,
CDH1, MUC6, CHGA, PGR, MB, MYH11, MYB, SDC1

Gene list: myoepithelioma
A sweat gland neoplasm that is composed_of outgrowths of myoepithelial cells from a sweat gland. (Human Disease Ontology, DOID_2661)
